tetrahydrobiopterin metabolic process
Homo sapiens, Gene Ontology annotations

The chemical reactions and pathways involving tetrahydrobiopterin, the reduced form of biopterin (2-amino-4-hydroxy-6-(1,2-dihydroxypropyl)-pteridine). It functions as a hydroxylation coenzyme, e.g. in the conversion of phenylalanine to tyrosine.

Identifier: GO:0046146
Synonyms: 5,6,7,8-tetrahydrobiopterin metabolic process; tetrahydrobiopterin metabolism
Parent terms: is a diol metabolic process; is a pteridine-containing compound metabolic process
Child terms with annotated genes: tetrahydrobiopterin biosynthetic process (7)
Aspect: biological process
Evidence codes: IEA electronic annotation; TAS traceable author statement

Genes annotated directly (3):
- GCH1 (GTP cyclohydrolase 1): involved in, IEA
- NOS3 (nitric oxide synthase 3): involved in, TAS
- PRKG2 (protein kinase cGMP-dependent 2): involved in, TAS

Further genes annotated to more specific terms (6):
DHFR, PCBD1, PCBD2, PTS, QDPR, SPR
